Organism: Saccharomyces cerevisiae S288C
Source: Gene Ontology annotations
Aspect: molecular function
Evidence codes: EXP inferred from experiment

Genes annotated directly (2):
- INH1 (ATPase inhibitor): enables, EXP PMID:26420258
- RPP2B (ribosomal protein P2 RPP2B): enables, EXP PMID:11080154

Further genes annotated to more specific terms (71):
SDS23 MND2 ISC10 ICE2 MON1 HUG1 DIF1 GPB2 ROY1 MCK1 VHS3 CKB2 SDS22 PXR1 DCS2 GLC8 GAL80 STF1 ZDS1 CKB1 YLR179C YHR138C YRA1 SYP1 SHE1
ERI1 OAZ1 IST1 RTS3 STI1 DMC1 SIC1 SPL2 PBI2 MAK11 ECM29 PAB1 CIP1 CDC6 NSE5 RFU1 SIS2 HED1 PIF1 TYC1 IGD1 PML1 GCN2 CDC13 MMS21
FAR1 SML1 GIR2 GPB1 MUS81 ZDS2 PHO81 NET1 TFS1 NOP8 YPI1 CAR1 KRE29 LRE1 BCY1 PAI3 YIH1 SDS24 ACM1 IGO2 IGO1

GO term: molecular function inhibitor activity
A molecular function regulator that inhibits or decreases the activity of its target via non-covalent binding that does not result in covalent modification to the target.
Identifier: GO:0140678
Parent terms: is a molecular function regulator activity
Child terms with annotated genes: enzyme inhibitor activity (63); ATPase inhibitor activity (9); transcription regulator inhibitor activity (1); cytoskeletal motor inhibitor activity (1)
